Gene set: PMC3538603 F8
Species: Homo sapiens
Database: Enrichr library PFOCR Pathways 2023
Study: PMC3538603
Set type: genes read from a pathway figure of a published paper
Resource: https://pfocr.wikipathways.org/

Genes (25):
CDC42, DCC, FES, FYN, GHR, GNRHR, HRAS, LEP, LEPR, LPA, LTB4R, MET, NRP1, OXTR, PRL, PRLHR, PRLR, PTAFR, RGS3, RHOA, ROBO2, SCTR, TACR2, TH, TSHR
